# negative regulation of cytoplasmic mRNA processing body assembly

Organism: Caenorhabditis elegans
Source: Gene Ontology annotations
Aspect: biological process
Evidence codes: IMP mutant phenotype

Any process that decreases the rate, frequency, or extent of the aggregation, arrangement and bonding together of proteins and RNA molecules to form a cytoplasmic mRNA processing body.

Genes annotated directly (2):
- sop-2 (Polycomb protein sop-2;SAM domain-containing protein): involved in, IMP PMID:18245856
- xrn-1 (5'-3' exoribonuclease 1): involved in, IMP PMID:25061667

Identifier: GO:0010607
Parent terms: is a regulation of cytoplasmic mRNA processing body assembly; is a negative regulation of organelle assembly
Regulates: negatively regulates P-body assembly
